Organism: Homo sapiens
Source: Enrichr library Descartes Cell Types and Tissue 2021
Set type: marker genes of a cell type
Resource: https://descartes.brotmanbaty.org/bbi/human-gene-expression-during-development/

Genes (94):
- ABCC5-AS1 (ABCC5 antisense RNA 1)
- ACOT11 (acyl-CoA thioesterase 11)
- ADAD2 (adenosine deaminase domain containing 2)
- ADRA2C (adrenoceptor alpha 2C)
- ADTRP (androgen dependent TFPI regulating protein)
- AKAP14 (A-kinase anchoring protein 14)
- ATP6V1C2 (ATPase H+ transporting V1 subunit C2)
- BCO1 (beta-carotene oxygenase 1)
- BEST1 (bestrophin 1)
- BMP6 (bone morphogenetic protein 6)
- C6orf141 (chromosome 6 open reading frame 141)
- CCBE1 (collagen and calcium binding EGF domains 1)
- CCDC33 (coiled-coil domain containing 33)
- CCNYL2 (cyclin Y like 2 (pseudogene))
- CLDN19 (claudin 19)
- CLTRN (collectrin, amino acid transport regulator)
- CNBD1 (cyclic nucleotide binding domain containing 1)
- CNDP1 (carnosine dipeptidase 1)
- COL8A1 (collagen type VIII alpha 1 chain)
- CRISPLD1 (cysteine rich secretory protein LCCL domain containing 1)
- CTRB1 (chymotrypsinogen B1)
- DCDC2 (doublecortin domain containing 2)
- ELOVL7 (ELOVL fatty acid elongase 7)
- ENPP2 (ectonucleotide pyrophosphatase/phosphodiesterase 2)
- ERMN (ermin)
- FRZB (frizzled related protein)
- FYB2 (FYN binding protein 2)
- GEM (GTP binding protein overexpressed in skeletal muscle)
- HMGB1P35 (high mobility group box 1 pseudogene 35)
- HORMAD2 (HORMA domain containing 2)
- IGFBP7-AS1 (IGFBP7 antisense RNA 1)
- INPP5K (inositol polyphosphate-5-phosphatase K)
- ITGAV (integrin subunit alpha V)
- KCNQ4 (potassium voltage-gated channel subfamily Q member 4)
- LIN28B-AS1 (LIN28B antisense RNA 1)
- LINC00276 (long independently transcribed non-coding RNA 276)
- LINC00355 (long independently transcribed non-coding RNA 355)
- LINC00645 (long independently transcribed non-coding RNA 645)
- LINC00670 (long independently transcribed non-coding RNA 670)
- LMNTD1 (lamin tail domain containing 1)
- LRAT (lecithin retinol acyltransferase)
- MFRP (membrane frizzled-related protein)
- MOG (myelin oligodendrocyte glycoprotein)
- MROH7 (maestro heat like repeat family member 7)
- MYOCD (myocardin)
- MYRF (myelin regulatory factor)
- NPFFR1 (neuropeptide FF receptor 1)
- OR51E2 (olfactory receptor family 51 subfamily E member 2)
- PADI4 (peptidyl arginine deiminase 4)
- PCAT1 (prostate cancer associated transcript 1)
- PDCL3P4 (PDCL3 pseudogene 4)
- PFKFB2 (6-phosphofructo-2-kinase/fructose-2,6-biphosphatase 2)
- PGR (progesterone receptor)
- PLD5 (phospholipase D family member 5)
- PLGLA (plasminogen like A (pseudogene))
- PRDM16 (PR/SET domain 16)
- PRDM16-DT (PRDM16 divergent transcript)
- PRKCQ (protein kinase C theta)
- PRKCQ-AS1 (PRKCQ antisense RNA 1)
- PRODH (proline dehydrogenase 1)
- PTGDS (prostaglandin D2 synthase)
- RASSF6 (Ras association domain family member 6)
- RGR (retinal G protein coupled receptor)
- RLBP1 (retinaldehyde binding protein 1)
- RNU6-1003P (RNA, U6 small nuclear 1003, pseudogene)
- RPE65 (retinoid isomerohydrolase RPE65)
- SACK1B (scaffolding CK1 anchoring protein B)
- SFRP5 (secreted frizzled related protein 5)
- SLC16A8 (solute carrier family 16 member 8)
- SLC22A6 (solute carrier family 22 member 6)
- SLC22A8 (solute carrier family 22 member 8)
- SLC26A7 (solute carrier family 26 member 7)
- SLC35D3 (solute carrier family 35 member D3)
- SLC38A11 (solute carrier family 38 member 11)
- SLC38A8 (solute carrier family 38 member 8)
- SLC39A12 (solute carrier family 39 member 12)
- SLC45A2 (solute carrier family 45 member 2)
- SLC6A12 (solute carrier family 6 member 12)
- SLC6A13 (solute carrier family 6 member 13)
- SLC6A20 (solute carrier family 6 member 20)
- SNOU13
- STRIP2 (striatin interacting protein 2)
- TEX36 (testis expressed 36)
- TLCD4 (TLC domain containing 4)
- TMEM235 (transmembrane protein 235)
- TMEM72 (transmembrane protein 72)
- TMEM98 (transmembrane protein 98)
- TRPC4 (transient receptor potential cation channel subfamily C member 4)
- TTR (transthyretin)
- UGT3A2 (UDP glycosyltransferase family 3 member A2)
- VAT1L (vesicle amine transport 1 like)
- VEPH1 (ventricular zone expressed PH domain containing 1)
- VIPR1 (vasoactive intestinal peptide receptor 1)
- Y RNA

Gene set: Retinal pigment cells in Eye
